Organism: Homo sapiens
Source: Human Phenotype Ontology gene annotations

Genes with this phenotype in their diseases (10):
- SOD1 (superoxide dismutase 1): spastic tetraplegia and axial hypotonia, progressive (OMIM:618598, 1/1)
- LGI3 (leucine rich repeat LGI family member 3): intellectual developmental disorder with muscle tone abnormalities and distal skeletal defects (OMIM:620007, 5/8)
- MORC2 (MORC family CW-type zinc finger 2): Charcot-Marie-Tooth disease axonal type 2Z (OMIM:616688); Autosomal dominant Charcot-Marie-Tooth disease type 2Z (ORPHA:466768, occasional)
- UCHL1 (ubiquitin C-terminal hydrolase L1): early-onset progressive neurodegeneration-blindness-ataxia-spasticity syndrome (OMIM:615491, 1/3)
- GSN (gelsolin): AGel amyloidosis (ORPHA:85448, frequent)
- ITPR1 (inositol 1,4,5-trisphosphate receptor type 1): spinocerebellar ataxia type 29 (OMIM:117360, 3/3)
- PNKD (PNKD metallo-beta-lactamase domain containing): paroxysmal nonkinesigenic dyskinesia 1 (OMIM:118800)
- KCNQ2 (potassium voltage-gated channel subfamily Q member 2): seizures, benign familial neonatal, 1 (OMIM:121200)
- KCNA1 (potassium voltage-gated channel subfamily A member 1): episodic ataxia type 1 (OMIM:160120); Episodic ataxia type 1 (ORPHA:37612, very frequent)
- HINT1 (histidine triad nucleotide binding protein 1): Gamstorp-Wohlfart syndrome (OMIM:137200, 2/50); Autosomal recessive axonal neuropathy with neuromyotonia (ORPHA:324442, very frequent)

Genes in whose patients this phenotype was looked for and not seen (1):
- ATP2A1 (ATPase sarcoplasmic/endoplasmic reticulum Ca2+ transporting 1): Brody myopathy (OMIM:601003, 0/5)

Further genes annotated to more specific terms (9):
ABCD1, ADCY5, ATP13A2, CACNA1G, PNPT1, PPP2R2B, PRKCG, SPTBN2, TBCK

Phenotype: Myokymia
Myokymia consists of involuntary, fine, continuous, undulating contractions that spread across the affected striated muscle.
Identifier: HP:0002411
Parent terms: is a Abnormality of movement
Child terms with annotated genes: Facial myokymia (8); Eyelid myokymia (1); EMG: myokymic discharges (2)
